FEZF2 (FEZ family zinc finger 2)
Homo sapiens, ChEA3 tissue library, cervix

Content: genes co-expressed with the factor in samples of this tissue

Co-expressed genes (300):
C3orf85, ENPP7P2, RP4-809F18.1, SIGLEC17P, MS4A15, CTD-2207L17.1, MYBPC1, CALML3, RP11-231C14.6, VWFP1, GRIFIN, RP11-613H2.1, PRAC2, FAM238A, PARP4P3, HMGB1P35, TSSK1B, PDE4DIPP4, HCG22, IGHE, RP11-74M13.5, YWHAEP7, TPTE2, RP11-506K19.1, FIGNL2,
RP11-403P17.5, LINC02881, TMEM191B, AC007283.4, LINC02572, LRCOL1, AC131097.4, SAA2-SAA4, CRNN, OR52V1P, RP11-1036E20.7, FOXS1, AC144568.4, RP11-58C22.1, AC130709.1, PGBD4P3, RP11-294C11.9, RP11-402G3.5, AC007228.8, AC213203.1, RNY4P13, TEX12, GPR55, OR7E101P, RP11-475I24.9,
CTD-2666L21.1, RP11-369J21.13, PNOC, AC055876.1, GOLGA8M, RNF186, CYP4F24P, GPAA1P1, ITLN2, PFN1P10, AC016582.2, RP11-182J1.14, RP11-294C11.3, DSG1, CKS1BP7, OR5BT1P, FAM90A1, CFAP99, CEACAM20, TRGV1, FAM3D, RAB44, PGAM2, RP11-382B18.5, SYT14P1,
TPBGL, RP11-166N6.3, LILRP2, IGKJ2, GUCY2C, RP11-206L10.8, PFN1P3, IGKJ3, NRXN1, RP11-404P21.9, SPDYE18, HSFY2, PRSS51, LDC1P, RAB40AL, RP11-65B7.2, CALCB, RSU1P3, GPR79P, AC018804.6, GLYATL1P1, PRSS2, CADM3, RFLNA, MRPL35P3,
H3P4, H3-7, CCDC196, DEFB109D, PFN1P4, RP11-141C7.2, ACSM1, RP11-301M17.1, ANTXRLP1, RP11-236F9.2, OR5AH1P, ZNF727, RP11-15B24.3, SMIM10L2A, REG3A, RASA4DP, HMGN2P15, MIPEPP3, CSPG4P5, RP11-505K9.4, ACSM5P1, MUC3A, MUCL3, RP11-266K4.1, RBBP4P2,
RP11-123K3.4, ANKFN1, PLAC9, MUC22, CTD-2285G11.1, RP11-17M15.2, CTB-16J4.1, RP11-322N21.2, AC005779.2, NUS1P2, CDR1, IDSP1, BMS1P21, IGKJ1, FAM86FP, RP11-96C23.11, CCDC179, MGAM2, UBE2Q2P16, RP11-132M7.2, ADH1A, AC023908.1, SSPOP, OR5BK1P, SIGLEC6,
NKX6-2, TDH, AC096579.13, ADH1C, RP11-522B15.6, TCL1B, ACSM5, ADAD2, GS1-259H13.13, KRTAP5-2, FAM90A2P, CH17-385C13.2, KRTDAP, TBC1D26, RP11-885B4.2, RP11-574E24.3, RP5-937E21.8, UGT2B7, AC004381.8, RP11-986G18.3, MYCN, INHCAP, DPYS, UGT2A3, AL365273.1,
RP11-23J9.7, FOXD3, RPS21P4, CRHBP, MRPL42P4, NTF3, R3HDM2P1, KCNK4, FXYD6, CR392000.1, CYP4F25P, RP13-33H18.1, IGHD, PAH, ZNF705A, TEX26, FXYD2, FXYD6-FXYD2, TRBV27, KRT1, DEFB109A, PKHD1L1, RP11-508N22.9, PTP4A1P6, OR2A1,
ERICH6, DEFB109B, ACR, OR7E12P, PFN1P8, RP11-433C9.3, ADAMTS19, UBE2Q2P6, THBS4, RP11-343C2.7, TMC3, ALDH3B2, TUBA3D, RP11-848G14.2, SCGB2A2, ADAM20P1, ENDOU, AF011889.5, CTD-2313N18.7, FMO2, BP-2171C21.2, CAPN3, CTC-250P20.2, RP3-511B24.5, PFN1P6,
RTL1, WEE2, AC009120.3, UBE2Q2P11, PPP1R2P2, PDZK1P1, ARSL, SHISA6, WFIKKN2, AC244489.1, CFAP47, RP11-73B2.6, FAM91A3P, FER1L6, STAB2, HMGN2P35, DLGAP2, TAS2R12P, IFITM4P, IGSF22, RPL23AP49, CTD-2547E10.6, CH17-13I23.3, RP11-144C15.1, TMEM238L,
BMS1P7, ERLEC1P1, CLDN34, RP11-741G21.1, RP11-231I13.2, RPL13, DIRC3, VPS11, RAB6C-AS1, KIF28P, ABCB1, TTC36, RP11-322E11.6, RP11-403I13.9, RP11-1223D19.1, RP11-303G3.6, RP11-119D9.4, AKAP17BP, RP11-481L19.3, RP11-478C6.2, SRD5A2, SPINK7, DES, CTD-2104P17.1, RP11-113C12.4,
PTCHD3P1, PRR13P1, ADGRF5, SMURF2P1, C1QTNF9, MTTP, GPR146, GCSHP3, GRM5, AC012501.3, HMGN2P38, IGKJ4, RP11-844P9.2, LCE3D, BLID, AC007875.2, GLUD1P2, RP11-690I21.3, RP3-465N24.5, CDX1, RP11-848P1.9, RP11-98L12.2, SMIM10L2B, OR51C1, RP11-100G15.12
